# PD-119819

Organism: Homo sapiens
Source: Probes & Drugs

Targets (14):
- HTR2A (5-hydroxytryptamine receptor 2A): biochemical pActivity 6.0
- ADRA1B (adrenoceptor alpha 1B): biochemical pActivity 6.77
- ADRA1A (adrenoceptor alpha 1A): biochemical pActivity 6.77
- HTR2B (5-hydroxytryptamine receptor 2B): biochemical pActivity 6.0
- DRD3 (dopamine receptor D3): biochemical pActivity 6.62
- ADRA2C (adrenoceptor alpha 2C): biochemical pActivity 5.58
- DRD5 (dopamine receptor D5): biochemical pActivity 6.62
- ADRA2B (adrenoceptor alpha 2B): biochemical pActivity 5.58
- DRD1 (dopamine receptor D1): biochemical pActivity 6.62
- ADRA2A (adrenoceptor alpha 2A): biochemical pActivity 5.58
- HTR2C (5-hydroxytryptamine receptor 2C): biochemical pActivity 6.0
- DRD2 (dopamine receptor D2): biochemical pActivity 6.62
- DRD4 (dopamine receptor D4): biochemical pActivity 6.62
- ADRA1D (adrenoceptor alpha 1D): biochemical pActivity 6.77
